pons mantle layer (part 2 of 2)
Mus musculus, Alliance of Genome Resources curated wild-type expression

Identifier: EMAPA:17564
Parent terms: part of pons
Aspect: anatomical structure

Genes expressed here, continued:
- Mir466b-1: (TS23, RNA in situ) PMID:21267068
- Mir466b-2 (microRNA 466b-2): (TS23, RNA in situ) PMID:21267068
- Mir466b-3: (TS23, RNA in situ) PMID:21267068
- Mir466b-4: (TS23, RNA in situ) PMID:21267068
- Mir466b-5: (TS23, RNA in situ) PMID:21267068
- Mir466b-6: (TS23, RNA in situ) PMID:21267068
- Mir466b-7 (microRNA 466b-7): (TS23, RNA in situ) PMID:21267068
- Mir466b-8: (TS23, RNA in situ) PMID:21267068
- Mir466c-1: (TS23, RNA in situ) PMID:21267068
- Mir466c-2: (TS23, RNA in situ) PMID:21267068
- Mir466e: (TS23, RNA in situ) PMID:21267068
- Mir466g: (TS23, RNA in situ) PMID:21267068
- Mir654: (TS23, RNA in situ) PMID:21267068
- Mir665: (TS23, RNA in situ) PMID:21267068
- Mir668: (TS23, RNA in situ) PMID:21267068
- Mir669a-1 (microRNA 669a-1): (TS23, RNA in situ) PMID:21267068
- Mir669a-10: (TS23, RNA in situ) PMID:21267068
- Mir669a-11: (TS23, RNA in situ) PMID:21267068
- Mir669a-12 (microRNA 669a-12): (TS23, RNA in situ) PMID:21267068
- Mir669a-2: (TS23, RNA in situ) PMID:21267068
- Mir669a-3: (TS23, RNA in situ) PMID:21267068
- Mir669a-4: (TS23, RNA in situ) PMID:21267068
- Mir669a-5: (TS23, RNA in situ) PMID:21267068
- Mir669a-6: (TS23, RNA in situ) PMID:21267068
- Mir669a-7: (TS23, RNA in situ) PMID:21267068
- Mir669a-8 (microRNA 669a-8): (TS23, RNA in situ) PMID:21267068
- Mir669a-9: (TS23, RNA in situ) PMID:21267068
- Mir676: (TS23, RNA in situ) PMID:21267068
- Mir678: (TS23, RNA in situ) PMID:21267068
- Mir696: (TS23, RNA in situ) PMID:21267068
- Mirg: (TS23, RNA in situ) PMID:21267068
- Mmd2: (TS23, RNA in situ) PMID:21267068
- Mn1: (TS23, RNA in situ) PMID:21267068
- Mrgprd (MAS-related GPR, member D): (TS23, RNA in situ) PMID:21267068
- Mrpl54: (TS23, RNA in situ) PMID:21267068
- Mrps27: (TS23, RNA in situ) PMID:21267068
- Mtap: (TS23, RNA in situ) PMID:21267068
- Mtmr6: (TS23, RNA in situ) PMID:21267068
- Mtus2: (TS23, RNA in situ) PMID:21267068
- Muc1: (TS23, RNA in situ) PMID:21267068
- Mybpc1: (TS23, RNA in situ) PMID:21267068
- Mycn: (TS23, RNA in situ) PMID:21267068
- Myo10: (TS23, RNA in situ) PMID:21267068
- Ncbp2as2: (TS23, RNA in situ) PMID:21267068
- Ndrg4: (TS23, RNA in situ) PMID:21267068
- Ndufa9 (NADH:ubiquinone oxidoreductase subunit A9): (TS23, RNA in situ) PMID:21267068
- Ndufs1: (TS23, RNA in situ) PMID:21267068
- Ndufs5-ps: (TS23, RNA in situ) PMID:21267068
- Necab2 (N-terminal EF-hand calcium binding protein 2): (TS23, RNA in situ) PMID:21267068
- Nefl: (TS23, RNA in situ) PMID:21267068
- Nell2 (NEL-like 2): (TS23, RNA in situ) PMID:21267068
- Neurod1: (TS23, RNA in situ) PMID:21267068
- Neurod2: (TS23, RNA in situ) PMID:21267068
- Ngfr: (TS23, RNA in situ) PMID:21267068
- Nkx2-5: (TS23, RNA in situ) PMID:21267068
- Nkx6-1 (NK6 homeobox 1): (TS23, RNA in situ) PMID:21267068
- Nmb: (TS23, RNA in situ) PMID:21267068
- Noc3l: (TS23, RNA in situ) PMID:21267068
- Nog (noggin): (TS23, RNA in situ) PMID:21267068
- Nos1: (TS23, RNA in situ) PMID:21267068
- Nova2 (NOVA alternative splicing regulator 2): (TS23, RNA in situ) PMID:21267068
- Npas3: (TS23, RNA in situ) PMID:21267068
- Npc2: (TS23, RNA in situ) PMID:21267068
- Nptx1: (TS23, RNA in situ) PMID:21267068
- Npy: (TS23, RNA in situ) PMID:21267068
- Nr2f2: (TS23, RNA in situ) PMID:21267068
- Nrg1: (TS23, RNA in situ) PMID:21267068
- Nrip3: (TS23, RNA in situ) PMID:21267068
- Nrn1: (TS23, RNA in situ) PMID:21267068
- Nrxn3: (TS23, RNA in situ) PMID:21267068
- Nt5dc2: (TS23, RNA in situ) PMID:21267068
- Ntm (neurotrimin): (TS23, RNA in situ) PMID:21267068
- Ntng2: (TS23, RNA in situ) PMID:21267068
- Ntrk1: (TS23, RNA in situ) PMID:21267068
- Nwd1: (TS23, RNA in situ) PMID:21267068
- Nwd2: (TS23, RNA in situ) PMID:21267068
- Olig1: (TS23, RNA in situ) PMID:21267068
- Onecut1: (TS23, RNA in situ) PMID:21267068
- Onecut2: (TS23, RNA in situ) PMID:21267068
- Opcml: (TS23, RNA in situ) PMID:21267068
- Oprl1: (TS23, RNA in situ) PMID:21267068
- Osbpl3: (TS23, RNA in situ) PMID:21267068
- Osbpl5 (oxysterol binding protein-like 5): (TS23, RNA in situ) PMID:21267068
- Otof: (TS23, RNA in situ) PMID:21267068
- Pam: (TS23, RNA in situ) PMID:21267068
- Paral1 (PPARG activating RBM14 associated lncRNA 1): (TS23, RNA in situ) PMID:21267068
- Parm1: (TS23, RNA in situ) PMID:21267068
- Parvb (parvin, beta): (TS23, RNA in situ) PMID:21267068
- Pax2: (TS23, RNA in situ) PMID:21267068
- Pax5: (TS23, RNA in situ) PMID:21267068
- Pax6 (paired box 6): (TS23, RNA in situ) PMID:21267068
- Pax7: (TS23, RNA in situ) PMID:21267068
- Pcbp3: (TS23, RNA in situ) PMID:21267068
- Pcdh10: (TS23, RNA in situ) PMID:21267068
- Pcdh11x: (TS23, RNA in situ) PMID:21267068
- Pcdh20: (TS23, RNA in situ) PMID:21267068
- Pcdh7 (protocadherin 7): (TS23, RNA in situ) PMID:21267068
- Pcdh9: (TS23, RNA in situ) PMID:21267068
- Pcdhb9: (TS23, RNA in situ) PMID:21267068
- Pcp4: (TS23, RNA in situ) PMID:21267068
- Pcyox1: (TS23, RNA in situ) PMID:21267068
- Pdzrn4: (TS23, RNA in situ) PMID:21267068
- Pex10: (TS23, RNA in situ) PMID:21267068
- Pfkm (phosphofructokinase, muscle): (TS23, RNA in situ) PMID:21267068
- Pfkp: (TS23, RNA in situ) PMID:21267068
- Pgpep1: (TS23, RNA in situ) PMID:21267068
- Pgrmc2: (TS23, RNA in situ) PMID:21267068
- Phf24 (PHD finger protein 24): (TS23, RNA in situ) PMID:21267068
- Phlda1: (TS23, RNA in situ) PMID:21267068
- Pip4k2a: (TS23, RNA in situ) PMID:21267068
- Pja2 (praja ring finger ubiquitin ligase 2): (TS23, RNA in situ) PMID:21267068
- Pla2g5: (TS23, RNA in situ) PMID:21267068
- Plch2: (TS23, RNA in situ) PMID:21267068
- Plcl1: (TS23, RNA in situ) PMID:21267068
- Plcxd2: (TS23, RNA in situ) PMID:21267068
- Plpp2: (TS23, RNA in situ) PMID:21267068
- Plxdc2: (TS23, RNA in situ) PMID:21267068
- Pmfbp1: (TS23, RNA in situ) PMID:21267068
- Pmm1: (TS23, RNA in situ) PMID:21267068
- Pnlip (pancreatic lipase): (TS23, RNA in situ) PMID:21267068
- Polr2h: (TS23, RNA in situ) PMID:21267068
- Pou3f3: (TS23, RNA in situ) PMID:21267068
- Pou4f1: (TS23, RNA in situ) PMID:21267068
- Pou6f2: (TS23, RNA in situ) PMID:21267068
- Ppargc1a: (TS23, RNA in situ) PMID:21267068
- Ppip5k2: (TS23, RNA in situ) PMID:21267068
- Ppp1r16b: (TS23, RNA in situ) PMID:21267068
- Ppp1r1c: (TS23, RNA in situ) PMID:21267068
- Ppp1r9a: (TS23, RNA in situ) PMID:21267068
- Prdx6: (TS23, RNA in situ) PMID:21267068
- Prickle1: (TS23, RNA in situ) PMID:21267068
- Prkar1b: (TS23, RNA in situ) PMID:21267068
- Prkcq: (TS23, RNA in situ) PMID:21267068
- Prkg1: (TS23, RNA in situ) PMID:21267068
- Prlr: (TS23, RNA in situ) PMID:21267068
- Prox1: (TS23, RNA in situ) PMID:21267068
- Prrc2b: (TS23, RNA in situ) PMID:21267068
- Prune2: (TS23, RNA in situ) PMID:21267068
- Psen1: (TS23, RNA in situ) PMID:21267068
- Psma3: (TS23, RNA in situ) PMID:21267068
- Ptchd1 (patched domain containing 1): (TS23, RNA in situ) PMID:21267068
- Ptchd4: (TS23, RNA in situ) PMID:21267068
- Ptdss1: (TS23, RNA in situ) PMID:21267068
- Ptprk: (TS23, RNA in situ) PMID:21267068
- Ptprn: (TS23, RNA in situ) PMID:21267068
- Rab27b: (TS23, RNA in situ) PMID:21267068
- Rab42: (TS23, RNA in situ) PMID:21267068
- Rala: (TS23, RNA in situ) PMID:21267068
- Ramp3: (TS23, RNA in situ) PMID:21267068
- Rap1gds1: (TS23, RNA in situ) PMID:21267068
- Rapgef6: (TS23, RNA in situ) PMID:21267068
- Rarg: (TS23, RNA in situ) PMID:21267068
- Rasal2: (TS23, RNA in situ) PMID:21267068
- Rasgrf2: (TS23, RNA in situ) PMID:21267068
- Rbfox1: (TS23, RNA in situ) PMID:21267068
- Rcn1: (TS23, RNA in situ) PMID:21267068
- Ren1: (TS23, RNA in situ) PMID:21267068
- Resp18: (TS23, RNA in situ) PMID:21267068
- Rgcc: (TS23, RNA in situ) PMID:21267068
- Rgmb: (TS23, RNA in situ) PMID:21267068
- Rgs11: (TS23, RNA in situ) PMID:21267068
- Rgs4: (TS23, RNA in situ) PMID:21267068
- Rhob: (TS23, RNA in situ) PMID:21267068
- Rit2: (TS23, RNA in situ) PMID:21267068
- Rnf14: (TS23, RNA in situ) PMID:21267068
- Rnf220: (TS23, RNA in situ) PMID:21267068
- Rnpc3: (TS23, RNA in situ) PMID:21267068
- Robo1: (TS23, RNA in situ) PMID:21267068
- Robo3: (TS23, RNA in situ) PMID:21267068
- Rora: (TS23, RNA in situ) PMID:21267068
- Rprm: (TS23, RNA in situ) PMID:21267068
- Rps6kl1: (TS23, RNA in situ) PMID:21267068
- Rreb1 (ras responsive element binding protein 1): (TS23, RNA in situ) PMID:21267068
- Rspo2: (TS23, RNA in situ) PMID:21267068
- Runx1: (TS23, RNA in situ) PMID:21267068
- Ryr1: (TS23, RNA in situ) PMID:21267068
- S100a10: (TS23, RNA in situ) PMID:21267068
- S100a7a: (TS23, RNA in situ) PMID:21267068
- Sall1: (TS23, RNA in situ) PMID:21267068
- Sall3: (TS23, RNA in situ) PMID:21267068
- Samd7: (TS23, RNA in situ) PMID:21267068
- Saraf (store-operated calcium entry-associated regulatory factor): (TS23, RNA in situ) PMID:21267068
- Sars1: (TS23, RNA in situ) PMID:21267068
- Sbf1 (SET binding factor 1): (TS23, RNA in situ) PMID:21267068
- Scg2: (TS23, RNA in situ) PMID:21267068
- Scn3b: (TS23, RNA in situ) PMID:21267068
- Scrn1: (TS23, RNA in situ) PMID:21267068
- Scrt2: (TS23, RNA in situ) PMID:21267068
- Scyl1: (TS23, RNA in situ) PMID:21267068
- Sdk2: (TS23, RNA in situ) PMID:21267068
- Sec11a: (TS23, RNA in situ) PMID:21267068
- Selenom: (TS23, RNA in situ) PMID:21267068
- Sema6d: (TS23, RNA in situ) PMID:21267068
- Serpina3k: (TS23, RNA in situ) PMID:21267068
- Serpina3m: (TS23, RNA in situ) PMID:21267068
- Serpina3n (serine (or cysteine) peptidase inhibitor, clade A, member 3N): (TS23, RNA in situ) PMID:21267068
- Serpinb6a: (TS23, RNA in situ) PMID:21267068
- Serpine2: (TS23, RNA in situ) PMID:21267068
- Sez6l2: (TS23, RNA in situ) PMID:21267068
- Sgcb: (TS23, RNA in situ) PMID:21267068
- Sgtb (small glutamine-rich tetratricopeptide repeat (TPR)-containing, beta): (TS23, RNA in situ) PMID:21267068
- Sh3rf2: (TS23, RNA in situ) PMID:21267068
- Shb: (TS23, RNA in situ) PMID:21267068
- Shc2: (TS23, RNA in situ) PMID:21267068
- Shisa6: (TS23, RNA in situ) PMID:21267068
- Shisa7: (TS23, RNA in situ) PMID:21267068
- Slc10a4: (TS23, RNA in situ) PMID:21267068
- Slc12a5: (TS23, RNA in situ) PMID:21267068
- Slc13a2: (TS23, RNA in situ) PMID:21267068
- Slc16a14: (TS23, RNA in situ) PMID:21267068
- Slc17a6 (solute carrier family 17 (sodium-dependent inorganic phosphate cotransporter), member 6): (TS23, RNA in situ) PMID:21267068
- Slc17a8: (TS23, RNA in situ) PMID:21267068
- Slc18a3: (TS23, RNA in situ) PMID:21267068
- Slc22a3: (TS23, RNA in situ) PMID:21267068
- Slc22a8: (TS23, RNA in situ) PMID:21267068
- Slc24a3: (TS23, RNA in situ) PMID:21267068
- Slc25a1: (TS23, RNA in situ) PMID:21267068
- Slc25a2: (TS23, RNA in situ) PMID:21267068
- Slc30a3: (TS23, RNA in situ) PMID:21267068
- Slc35f1: (TS23, RNA in situ) PMID:21267068
- Slc36a1: (TS23, RNA in situ) PMID:21267068
- Slc38a1: (TS23, RNA in situ) PMID:21267068
- Slc3a2: (TS23, RNA in situ) PMID:21267068
- Slc44a5: (TS23, RNA in situ) PMID:21267068
- Slc4a3 (solute carrier family 4 (anion exchanger), member 3): (TS23, RNA in situ) PMID:21267068
- Slc5a7: (TS23, RNA in situ) PMID:21267068
- Slc6a11: (TS23, RNA in situ) PMID:21267068
- Slc6a15: (TS23, RNA in situ) PMID:21267068
- Slc6a2: (TS23, RNA in situ) PMID:21267068
- Slc6a4: (TS23, RNA in situ) PMID:21267068
- Slc6a5: (TS23, RNA in situ) PMID:21267068
- Slc6a6: (TS23, RNA in situ) PMID:21267068
- Slc6a7: (TS23, RNA in situ) PMID:21267068
- Slc7a1: (TS23, RNA in situ) PMID:21267068
- Slc7a10: (TS23, RNA in situ) PMID:21267068
- Slc8a1: (TS23, RNA in situ) PMID:21267068
- Slitrk1 (SLIT and NTRK-like family, member 1): (TS23, RNA in situ) PMID:21267068
- Smad4: (TS23, RNA in situ) PMID:21267068
- Smdt1: (TS23, RNA in situ) PMID:21267068
- Smoc1: (TS23, RNA in situ) PMID:21267068
- Sms (spermine synthase): (TS23, RNA in situ) PMID:21267068
- Smyd5 (SET and MYND domain containing 5): (TS23, RNA in situ) PMID:21267068
- Snap29: (TS23, RNA in situ) PMID:21267068
- Snap91: (TS23, RNA in situ) PMID:21267068
- Sncg: (TS23, RNA in situ) PMID:21267068
- Snhg11: (TS23, RNA in situ) PMID:21267068
- Snurf: (TS23, RNA in situ) PMID:21267068
- Snw1: (TS23, RNA in situ) PMID:21267068
- Snx11: (TS23, RNA in situ) PMID:21267068
- Sod2: (TS23, RNA in situ) PMID:21267068
- Sorbs2: (TS23, RNA in situ) PMID:21267068
- Sorcs1: (TS23, RNA in situ) PMID:21267068
- Sorl1: (TS23, RNA in situ) PMID:21267068
- Sox2: (TS23, RNA in situ) PMID:21267068
- Sox8: (TS23, RNA in situ) PMID:21267068
- Spats2l: (TS23, RNA in situ) PMID:21267068
- Spc25: (TS23, RNA in situ) PMID:21267068
- Sphkap: (TS23, RNA in situ) PMID:21267068
- Spon1 (spondin 1, (f-spondin) extracellular matrix protein): (TS23, RNA in situ) PMID:21267068
- Spred3: (TS23, RNA in situ) PMID:21267068
- Ssc5d: (TS23, RNA in situ) PMID:21267068
- Stat1: (TS23, RNA in situ) PMID:21267068
- Stat3: (TS23, RNA in situ) PMID:21267068
- Stau2: (TS23, RNA in situ) PMID:21267068
- Stim1: (TS23, RNA in situ) PMID:21267068
- Stmn3: (TS23, RNA in situ) PMID:21267068
- Strap: (TS23, RNA in situ) PMID:21267068
- Stx12: (TS23, RNA in situ) PMID:21267068
- Stxbp2: (TS23, RNA in situ) PMID:21267068
- Stxbp6: (TS23, RNA in situ) PMID:21267068
- Susd2: (TS23, RNA in situ) PMID:21267068
- Sv2b: (TS23, RNA in situ) PMID:21267068
- Syn2: (TS23, RNA in situ) PMID:21267068
- Synpr: (TS23, RNA in situ) PMID:21267068
- Syt1: (TS23, RNA in situ) PMID:21267068
- Taco1: (TS23, RNA in situ) PMID:21267068
- Tafa4: (TS23, RNA in situ) PMID:21267068
- Tal1: (TS23, RNA in situ) PMID:21267068
- Tbc1d19: (TS23, RNA in situ) PMID:21267068
- Tbca: (TS23, RNA in situ) PMID:21267068
- Tbx10: (TS23, RNA in situ) PMID:21267068
- Tbx20: (TS23, RNA in situ) PMID:21267068
- Tcerg1l: (TS23, RNA in situ) PMID:21267068
- Tcf25: (TS23, RNA in situ) PMID:21267068
- Tcf7l2 (transcription factor 7 like 2, T cell specific, HMG box): (TS23, RNA in situ) PMID:21267068
- Tfap2b: (TS23, RNA in situ) PMID:21267068
- Tfap2e: (TS23, RNA in situ) PMID:21267068
- Tgfa: (TS23, RNA in situ) PMID:21267068
- Tgfbr2: (TS22, RNA in situ) PMID:8541216; (TS21, RNA in situ) PMID:8541216
- Them4: (TS23, RNA in situ) PMID:21267068
- Thsd7a: (TS23, RNA in situ) PMID:21267068
- Timm8b: (TS23, RNA in situ) PMID:21267068
- Tlcd3b: (TS23, RNA in situ) PMID:21267068
- Tle2: (TS23, RNA in situ) PMID:21267068
- Tle4: (TS23, RNA in situ) PMID:21267068
- Tln2: (TS23, RNA in situ) PMID:21267068
- Tlx1: (TS23, RNA in situ) PMID:21267068
- Tmem145: (TS23, RNA in situ) PMID:21267068
- Tmem50b: (TS23, RNA in situ) PMID:21267068
- Tnc: (TS23, RNA in situ) PMID:21267068
- Tnks: (TS23, RNA in situ) PMID:21267068
- Tnr: (TS23, RNA in situ) PMID:21267068
- Tox3: (TS23, RNA in situ) PMID:21267068
- Tpm1: (TS23, RNA in situ) PMID:21267068
- Tppp3: (TS23, RNA in situ) PMID:21267068
- Tprg1l: (TS23, RNA in situ) PMID:21267068
- Trank1: (TS23, RNA in situ) PMID:21267068
- Trim36: (TS23, RNA in situ) PMID:21267068
- Trim9 (tripartite motif-containing 9): (TS23, RNA in situ) PMID:21267068
- Trmt10c: (TS23, RNA in situ) PMID:21267068
- Trnp1: (TS23, RNA in situ) PMID:21267068
- Trps1 (transcriptional repressor GATA binding 1): (TS23, RNA in situ) PMID:21267068
- Tspan17: (TS23, RNA in situ) PMID:21267068
- Tspan7: (TS23, RNA in situ) PMID:21267068
- Tspan9: (TS23, RNA in situ) PMID:21267068
- Ttbk2: (TS23, RNA in situ) PMID:21267068
- Ttc41: (TS23, RNA in situ) PMID:21267068
- Ttl: (TS23, RNA in situ) PMID:21267068
- Txnrd1: (TS23, RNA in situ) PMID:21267068
- Ube2j1: (TS23, RNA in situ) PMID:21267068
- Ubr5: (TS23, RNA in situ) PMID:21267068
- Ufsp1 (UFM1-specific peptidase 1): (TS23, RNA in situ) PMID:21267068
- Unc13c: (TS23, RNA in situ) PMID:21267068
- Unc5b: (TS23, RNA in situ) PMID:21267068
- Unc5c: (TS23, RNA in situ) PMID:21267068
- Uqcrc1 (ubiquinol-cytochrome c reductase core protein 1): (TS23, RNA in situ) PMID:21267068
- Urm1: (TS23, RNA in situ) PMID:21267068
- Vat1l: (TS23, RNA in situ) PMID:21267068
- Vav3: (TS23, RNA in situ) PMID:21267068
- Vstm2a (V-set and transmembrane domain containing 2A): (TS23, RNA in situ) PMID:21267068
- Vstm2b (V-set and transmembrane domain containing 2B): (TS23, RNA in situ) PMID:21267068
- Vti1b: (TS23, RNA in situ) PMID:21267068
- Vwa5b2: (TS23, RNA in situ) PMID:21267068
- Washc5: (TS23, RNA in situ) PMID:21267068
- Wnt5b: (TS23, RNA in situ) PMID:21267068
- Yju2: (TS23, RNA in situ) PMID:21267068
- Ywhab: (TS23, RNA in situ) PMID:21267068
- Zcchc12 (zinc finger, CCHC domain containing 12): (TS23, RNA in situ) PMID:21267068
- Zcchc18: (TS23, RNA in situ) PMID:21267068
- Zcchc7 (zinc finger, CCHC domain containing 7): (TS23, RNA in situ) PMID:21267068
- Zdbf2: (TS23, RNA in situ) PMID:21267068
- Zdhhc24: (TS23, RNA in situ) PMID:21267068
- Zfhx3: (TS23, RNA in situ) PMID:21267068
- Zfp36l1: (TS23, RNA in situ) PMID:21267068
- Zfp46: (TS23, RNA in situ) PMID:21267068
- Zfp462: (TS23, RNA in situ) PMID:21267068
- Zfp488: (TS23, RNA in situ) PMID:21267068
- Zfp647: (TS23, RNA in situ) PMID:21267068
- Zfpm2: (TS23, RNA in situ) PMID:21267068
- Zfr: (TS23, RNA in situ) PMID:21267068
- Zim1: (TS23, RNA in situ) PMID:21267068
